GO term: regulation of relaxation of cardiac muscle
Species: Bos taurus
Database: Gene Ontology annotations
Description: Any process that modulates the frequency, rate or extent of relaxation of cardiac muscle.
Identifier: GO:1901897
Parent terms: is a regulation of relaxation of muscle
Regulates: regulates relaxation of cardiac muscle
Aspect: biological process
Evidence codes: IBA biological aspect of ancestor; IEA electronic annotation

Genes annotated directly (2):
- CAMK2G (calcium/calmodulin dependent protein kinase II gamma): involved in, IEA
- AKAP6 (A-kinase anchoring protein 6): involved in, IBA
